Organism: Homo sapiens
Source: Enrichr library PFOCR Pathways 2023
Set type: genes read from a pathway figure of a published paper
Resource: https://pfocr.wikipathways.org/

Genes (9):
CAP1 CAP2 CYLD MLKL RIPK1 RIPK3 TAB3 TRADD TRAF2

Gene set: PMC7723893 F1
Study: PMC7723893
